# ASCL2 (achaete-scute family bHLH transcription factor 2)

Organism: Homo sapiens
Source: ChEA3 tissue library, osteoblast
Content: genes co-expressed with the factor in samples of this tissue

Co-expressed genes (300):
GPC5, DIO3, PRG4, DHRS9, ANPEP, ALOX15B, DLK1, ZNF395, STAC, BTG1, HILPDA, ADPRHL1, FRMPD4, VKORC1, NDRG1, CDA, ZP1, PCOLCE2, FAM13A, RP11-155G14.5, TREM1, MMP19, PTPN22, CA9, RET,
OFD1P5Y, ISM2, IL13RA2, DLX4, CREG2, C2orf72, ERO1A, NTS, GPER1, SLAMF9, RP1-229K20.5, PFKFB3, MXI1, MMP10, PTPRH, OR1J4, SLC16A1, RP11-441M10.1, PLAT, LCE3D, FGL2, RPL17P50, SLC6A4, CTB-60B18.17, KISS1R,
CH17-13I23.2, GFRA2, SPINT4, TPBGL, SRD5A3, IGSF9B, IL33, PFKFB4, EEF1A2, FAM43B, IGLON5, NPTX1, CNOT8, LINC03040, TEK, PDE4C, CTB-60B18.15, NMNAT2, EFNA3, SPAG4, ENO2, ATG9B, F3, APLN, HLA-J,
MUC13, PPP1R3G, ANGPTL4, CASKIN1, STMN2, SLC2A5, KRT33B, KCTD11, WFIKKN1, MCHR1, RHCG, ALK, OR1J2, STC1, TSKS, PPP1R14C, LHB, DLX3, FAM162A, RAB20, BNIP3, ADRA2B, TIMP3, HMOX1, DDIT4,
COXFA4L2, MTND2P19, CRLF1, CAMKK1, STK35, EIF4EP4, PLIN2, KRT18P56, NTF4, ATP1A3, ITPR1, ELFN2, ERGIC1, SLCO4A1, CDON, RP11-432I13.6, SYT7, ADSS1, CTB-60B18.6, HLA-G, AGPAT4, RIMKLA, COL22A1, KCNA7, LMO4,
ADGRL4, ZPLD1, FIBCD1, MT3, GJC2, OR4D6, DAW1, C10orf90, GPR146, IFNE, CFAP20DC, LRRC8C, GPI, GBE1, AQP10, GABBR2, LLPHP1, RP11-686N4.1, TSPY2, AC008694.3, CGB3, PLA2G2A, SDAD1P4, OR1Q1, ECEL1,
PGF, RP11-491H9.4, CTB-60B18.10, DEPP1, PLOD2, PGK1, RP11-304F15.5, LRRC10B, RAB40A, GYS1, SMIM21, NBL1, ENKUR, ANG, CCT6P4, GGT1, RP11-474D14.2, CA12, ACOT11, FGF11, OSCAR, PTGS1, NIM1K, ZNF474, BNIP3L,
CGB2, WNT11, SERPINE1, GRB14, BMP6, PAICSP6, CLDN14, ADTRP, TCAF2P1, CRACR2B, CERK, PRELP, PAQR9, ALDOC, ZBTB8OSP1, NXPH4, SYTL3, DNASE1L3, CTAGE6, SLC6A8, SLC2A13, BRD7P6, EGLN1, S100B, DDX41,
CD55, AC139103.1, C12orf56, ARFGEF3, DUX4L16, BICDL2, ZMYND8, HSD3B7, RP11-196G11.1, ERRFI1, ADAM1A, IGFBP3, PKP3, AKR7A2P1, P4HA1, RP11-61L23.2, RNASE4, ACKR3, ICAM5, PRDM1, HTR6, C1orf21, ALG1L2, NPAS2, CTB-60B18.22,
B3GNT4, HTR5A, GNRH1, LXN, UBL3, GRIN1, RP11-77P16.3, FGFR1, KRT8P43, LY6K, LCN1, APOA4, SEMA4B, TBX15, SYNGR3, TSKU, SYNPO, STAC2, RCOR2, RP11-903H12.5, SMIM10L2A, IPMK, PODXL, NT5E, AC008264.4,
KCNC4, MTND1P34, TAF9B, CFAP96, SLC2A1, MNMIP1, ESR2, TAS2R6P, ALKBH5, VEGFA, ZNF680P1, PRKY, SLC38A5, CGB7, RGS20, RPSAP52, ESYT3, CGB8, TAS1R1, ANKRD37, MGAT5, GLYATL1, GLYATL2, APH1B, GPAM,
OR10W1, TFR2, AKR7A3, ELL2, NLRP3P1, RNF185, RAB40C, MGST1, THBS4, ADAMTS20, PRKAA2, LOX, OLFM1, ATF5, POFUT4, CPA6, KLHL29, DUSP1, RP11-1G11.2, TPD52, CPNE5, NDUFB9P2, KDM3A, CTD-2194F4.2, TRIM29
